Gene set: mesonephric tubule development
Species: Homo sapiens
Database: Harmonizome dataset GO Biological Process Annotations 2015
Description: The progression of a mesonephric tubule over time, from its initial formation to the mature structure. A mesonephric tubule is an epithelial tube that is part of the mesonephros. (Gene Ontology, GO_0072164)
Link: http://amigo.geneontology.org/amigo/term/GO:0072164
Set type: biological process

Genes (44):
- ARG2 (arginase 2)
- BDNF (brain derived neurotrophic factor)
- BMP4 (bone morphogenetic protein 4)
- BMP7 (bone morphogenetic protein 7)
- BMPER (BMP binding endothelial regulator)
- CAT (catalase)
- CER1 (cerberus 1, DAN family BMP antagonist)
- CRLF1 (cytokine receptor like factor 1)
- EPCAM (epithelial cell adhesion molecule)
- FGFR1 (fibroblast growth factor receptor 1)
- FGFR2 (fibroblast growth factor receptor 2)
- FOXC1 (forkhead box C1)
- FOXC2 (forkhead box C2)
- GDF11 (growth differentiation factor 11)
- LHX1 (LIM homeobox 1)
- NPNT (nephronectin)
- OSR1 (odd-skipped related transcription factor 1)
- PAX2 (paired box 2)
- PKD1 (polycystin 1, transient receptor potential channel interacting)
- PKD2 (polycystin 2, transient receptor potential cation channel)
- RARA (retinoic acid receptor alpha)
- RARB (retinoic acid receptor beta)
- RET (ret proto-oncogene)
- ROBO2 (roundabout guidance receptor 2)
- SALL1 (spalt like transcription factor 1)
- SDC1 (syndecan 1)
- SDC4 (syndecan 4)
- SFRP1 (secreted frizzled related protein 1)
- SIM1 (SIM bHLH transcription factor 1)
- SIX1 (SIX homeobox 1)
- SLIT2 (slit guidance ligand 2)
- SMAD1 (SMAD family member 1)
- SMAD2 (SMAD family member 2)
- SMAD3 (SMAD family member 3)
- SMAD5 (SMAD family member 5)
- SMAD6 (SMAD family member 6)
- SMAD7 (SMAD family member 7)
- SMAD9 (SMAD family member 9)
- SPRY1 (sprouty RTK signaling antagonist 1)
- TCF21 (transcription factor 21)
- TGFB1 (transforming growth factor beta 1)
- TSHZ3 (teashirt zinc finger homeobox 3)
- WNT11 (Wnt family member 11)
- WT1 (WT1 transcription factor)
